# outer CP in caudal perirhinal cortex

Organism: Homo sapiens
Source: Harmonizome dataset Allen Brain Atlas Prenatal Human Brain Tissue Gene Expression Profiles
Set type: tissue
Association: gene-tissue associations by differential expression of gene across tissues
Measurement: gene expression by microarray

High expression (1640):
C9orf163, PRR22, ZNF582, PTPRF, SSX3, ZSWIM8, C8orf58, ATG3, DCHS2, KCNG3, SLC25A22, CYP1B1-AS1, LMOD2, MMEL1, MON1B, MYCN, TOR2A, QSOX2, LOC729887, SCGB3A2, HNRNPU, PRDX3, ZNF283, BMP1, CEACAM19,
ALPL, INTS1, ATXN1L, LOC220077, OR10A5, OR56B1, PROK1, LINC01191, ESPN, LRRC4B, TMEM102, LYG2, STC1, LOC728673, ADM5, SYN1, ADAM7, PROP1, DCST1, COP1, KPRP, CYP4F8, SAXO1, PRAMEF1, KCNQ4,
CTAG2, ACADL, GAS6, NPC1, MECOM, ZXDB, PHC1, HAO1, CTPS1, OR6N1, ECH1, CATSPERQ, LY6E, ARMC6, ACOT4, KCNK9, IQCJ, KDM4D, OPN4, HCG27, CDH24, CARD18, ALKAL2, JRKL, SCGB3A1,
PRKRIP1, ZNF74, TMEM185B, ABCA8, C2CD3, ANKRD34B, FCN3, ZSCAN1, C1QL3, C4BPB, TEX55, AQP2, MIA3, BLID, ERVV-1, NPBWR2, TARBP2, FRA10AC1, PLA2G5, VAPB, SERPINA6, MYADML, MAGEB18, USP26, OR2A2,
TAAR5, COL23A1, PAH, CXCL17, ALDH3A1, CSN3, ZNF16, ADCY10, JAKMIP1, CPLANE2, PATE2, TRPS1, SPATA32, OR7G3, FLJ21408, GRB7, TTC36, NLRP8, GMPPB, SDCCAG8, RAB4B, CFHR1, GDPD1, SLC27A3, COL6A3,
LOC441666, ZNF833P, TNK2, SRMS, POMK, IL10RB, LMX1A, DOC2GP, PSG9, FFAR1, CNKSR2, DCN, SRSF2, POU5F2, IFNA1, TMEM143, ACBD4, APOL1, TDRKH, ARHGAP32, LCN1, ZNF843, AAR2, SERINC2, ZAR1L,
REM2, ZNF558, BTN1A1, TPSD1, ADPRS, MCAT, KRTAP20-2, ZNF705D, OR6C74, DHH, ASB18, SLC6A15, BPIFA1, NUP50, ZNF566, SYT14, PRSS55, LMAN1L, SIRPD, IL9R, BMP15, KCNG4, SPRY1, UTP4, GJB1,
CLDN4, MIR600HG, CCNYL1, FST, GNLY, TAAR6, GATA5, DEFB115, EAF1, TCL1A, CDHR3, EDC4, DOLK, HAPLN2, PEX10, LOC100131943, TPTEP1, CYP2B6, WBP2, ARMH3, ZNF185, MBOAT4, PGBDF, HDHD5-AS1, ZBTB9,
ACTL10, LOC401098, FAM110D, CES3, SOX18, ZPR1, FOXD1, LOC100130093, MAP3K11, CXCR2P1, SLC6A16, NXPE2, TP53TG5, ITIH1, WIF1, CBLB, FGF8, HOXB7, GPR15LG, FGF4, SLC10A3, NXNL2, REEP6, KCTD19, CASKIN1,
ZNF705A, OPN1MW, FTSJ1, COASY, MATN1-AS1, IGFN1, TPSAB1, HMHB1, LOC171391, SEMG1, GALR3, PVT1, ASCL1, TBATA, C21orf58, KRTAP10-2, GNB3, SPAM1, TPRX1, AFAP1, MYOD1, RPUSD1, MED26, SLC33A2, LINC01205,
BMAL2, KRTCAP3, KCTD14, FAAH, LRRC26, ISLR, PDP1, CRTC1, GNB5, TPP2, ZNF703, NPY4R, CNTFR-AS1, LY6G6F, OR5H6, OR13H1, IGHMBP2, KCNK4, TMEM168, ZNF496, UBN2, LOH12CR2, SLC34A1, MX2, SYDE1,
HMGXB4, CBY2, AP1M2, GSPT1, SLC28A3, KRTAP4-12, PEPD, DAZL, INTS5, ARHGEF38, CCL24, RIPK4, PI3, MATCAP2, WFIKKN1, IPO11, PDXP, NFX1, LPAL2, UBL4A, KRTAP10-8, LHFPL6, ZNF814, CCDC117, CCDC86,
TAS2R40, CDK15, SLITRK2, UPB1, MAFIP, HS6ST1, NMUR2, KRTAP5-4, LY6D, ASB16-AS1, CD300LB, LCE2C, COX15, SOAT2, PLA2G2E, VWA3A, FGFBP2, AKAP1, TEX12, PRSS42P, KCNAB3, SEC22C, F11R, USP30-AS1, ZBTB11,
OR10R2, SLC36A3, LRRC3C, UBOX5, AP5S1, ERVMER34-1, ZNF775, CD164L2, DYM, C15orf61, GRIP2, SLIRP-OT1, SNX22, SPATA31F3, OR13A1, TNK1, SIGLEC14, ZNF630, KRTAP10-6, RNF103, ANO9, ICOSLG, CCIN, NAPB, DISP2,
WDR59, LINC01559, LINC02076, LOC79999, GFRA4, GH2, RAB1B, MAGEA12, SLC17A9, PTGES2-DT, LINC01554, TIGD1, CCDC73, TMEM200A, NAA11, NREP, EMC10, C7orf25, KRTAP26-1, WFDC8, DCAF10, STARD8, CTRB1, LOC554206, IL21,
ZNF710, PROSER2, KDM5D, COL17A1, TCP10L3, DEFB118, LINC00239, MTMR12, LINGO4, LCE6A, IL36G, ZFP64, WASF3, MTOR, RPS6KL1, QPCTL, EVX1, OR7E91P, OR4D11, IL6, SOS2, CHST13, ACOT2, TRPV6, TMEM278,
PMS2P9, MSL1, GUCA2A, ARMC10P1, SPINK7, OR7D4, KLK3, EPHX4, CYB561D1, PCDHGA7, NAXD, ARMCX6, SPINK4, FAM8A1, FHIP1A, CCDC142, VCY, PSORS1C2, KLRB1, KLHL21, KRTAP10-1, MGAT1, LZTR1, SLITRK5, OR6K6,
AQP4-AS1, TNFRSF9, TMEM125, PHETA2, HTR7P1, FAM47B, ESM1, KLHL11, RTBDN, JADE3, REC8, RELT, CSH1, RTN3, PAK2, FAM47C, SENP3, FAM178B, NFATC4, ANKRD40CL, OR52K2, COG6, DEFB123, TOMM34, ZNF215,
CSAG3, GNRHR, STK31, ANKAR, NPB, LOC619427, TTTY21, BDKRB2, MYH14, ZNF623, KRT35, CIZ1, TMEM61, CA2, DDX11L2, GPR37L1, HTR3D, CDKN2A-AS1, PLAAT5, KRTAP5-9, LPIN1, LOC644189, OR6C65, GPR152, LOC442572,
FAM110C, CD3E, GEMIN7, MAP2K7, LINC00847, OR5I1, GREM1, CNTN2, OR5F1, NKX1-2, ECE2, EXD2, EVI2B, KRTAP2-1, LOC79160, SMCR5, LOC100129478, ZNF347, CLRN3, F12, TTC13, FLJ38379, PPID, RPL15, ZNF485,
PLEKHG2, ENTPD5, INHBC, HMGCS2, CDK8, MARK2, XAB2, DMXL1, OR51A7, ZNF333, CNNM2, HCG9, DEFB107B, CHKB, KRTAP5-AS1, PRSS58, SIM2, FCGR3B, UBTFL1, OPN5, IFT140, OR52H1, GLMP, SCAF1, ZC4H2,
PISD, PKD1, PYY2, EOLA1-DT, TRAPPC3, CSMD2, HOXB6, CACNA1A, CELSR3, ZNF597, MIA, LINC00543, VTN, ALDH3B1, C1orf210, BHLHA15, TBC1D3P5, RUSC1, KRT85, MAFG-AS1, DLK2, OR5V1, GIPR, CSN1S2AP, NPVF,
HNF1A, IGFL3, SRF, ZNF565, PLEKHF2, ACSBG2, RFPL1, IQCF5, CHST4, SPNS2, BEND3P3, INTS15, RPL13AP20, CT47A11, SLC17A4, GMDS, MICALL2, TMCO2, TBC1D23, PLBD2, GGT3P, ZMIZ2, SLC29A4, CNPPD1, DEFB135,
OR10G7, UPK3B, JOSD2, FCAMR, ZNF777, VHRT, VPS13C, TNFSF11, OR10G9, MGC16025, CTSD, EIF3H, FAM157A, CRLF2, PUS7L, BORCS8-MEF2B, SLC38A10, TRIM16L, CYP4F12, C16orf78, MYRF-AS1, CTXN1, TSPYL5, ZKSCAN4, AP1G2,
PCDH8, NFYC, LOC100132304, MAB21L3, PLCXD2, PUS1, OTOP2, ASTE1, CYP4Z2P, SLC37A4, HSH2D, PILRA, TMPRSS11E, KRTAP6-2, ZNF300, THBS3, ATAD3C, OR51Q1, OR1G1, PNPLA2, ATAD3B, AARD, ERCC6, CPA5, HDHD5,
INHBE, SPRR1B, OR5AP2, CDC14C, IGHG2, S1PR2, KIR2DL4, MET, CIMAP1A, P2RY10, KCNJ15, NRDC, MSLNL, TBX22, CDK18, KRTAP13-4, OXCT2, RPLP0P2, AOC4P, ADIPOQ, OR2H2, SIRPB1, KLHL40, CCZ1, P2RX2,
WFDC12, SLC24A2, LOC100131315, POU2F2, BOK, CLN6, NFE2L3, KANK2, LOC644450, ZNF639, SND1-IT1, AKAP4, ASZ1, LOC401480, ZNF239, UGT2A3, ADCY5, HTR2A, OR2AE1, NFAM1, SLC35G5, EXOC3, BPIFB2, IGFALS, GDNF,
NEU2, ARHGAP42, IL25, FASTKD3, FBXW10, ASB15, SEMA4B, GDPD4, KCTD10, SLC29A2, ZNF324B, TMEM277P, GHSR, SLC5A2, IGHG4, EEF1A1, CYP2D6, MAGEB16, OPRL1, SYP, CAPN11, HCP5B, DND1P1, USHBP1, PSMB11,
DCLK3, DBX1, TMEM81, LILRB1, GRID1, OLMALINC, NTSR1, CHST8, COMMD5, FATE1, NPM2, FLJ20712, POLR1A, RP1L1, ALDH1L2, LTA, PNPLA7, HSDL2-AS1, SIGMAR1, CDX4, LHFPL5, OR2B11, MOGAT3, PPP1R15A, PAN2,
DIXDC1, AJM1, SLC17A3, HMX1, COA7, HDAC10, PRICKLE4, OR2A1, PTPN22, PODXL, MUC6, BCL6, THBS1, SKI, ZRANB3, ATP8B3, SCUBE3, CRB3, SCN11A, OR8B2, SCGB1C1, WDR54, NRAP, ELK1, IYD,
SLC29A4P1, IER3, LOC339059, FBXL14, RAP1GAP2, PPBPP1, STK32C, HIF3A, KATNB1, ARHGAP27, COL27A1, MUC3A, GJD3, OR2C1, B3GALT6, MRGPRD, TTC24, HAGLR, OR10H4, RDH14, KRT33A, ZBTB20-AS1, DKFZP434A062, ACSM2A, PORCN,
NIBAN2, KRTAP12-1, FLJ32742, CTAGE9, CLEC4M, OR11A1, VILL, PAX5, AP5B1, IL4, ZNF425, CACNA2D1, ALS2CL, OR2S2, ATXN7L2, TGFA, ACKR4, GPR150, TAFA1, OR6C76, LCE4A, GPHB5, OR8S1, SLC7A6, SDE2,
SUGP1, POLM, EYS, NUDT4B, CCDC166, IL17RE, PHETA1, CYP2W1, TRIM60, CLPB, SLC25A30, SACK1F, CLEC12A, OR1F2P, DEFB4A, GPSM3, PNKP, KDF1, TAF9B, FCER1G, ANXA2R, RAD51D, RPAP1, CYP2R1, TAS2R39,
EDRF1, MIR4453HG, MRRF, KCNJ4, SAXO5, SSTR3, TMC4, LCE3A, VPREB3, MYO15B, AGAP2, PIERCE2, ZFP14, CYP11B2, OR52R1, DHX16, RAB11FIP5, ASB16, TBKBP1, INS, CLCNKA, DDHD1, CABP4, GJA5, LOC100272216,
CASP16P, CCL13, TEX56P, PIWIL3, CCDC187, ABCC10, RCVRN, NKX2-5, LRRC63, NT5DC3, SIGIRR, EIF5AL1, PDCD1, REEP1, OR3A3, ZFP91, ACSM6, KRT13, DNASE2B, OR51D1, TBC1D10B, DGKQ, KIRREL1, DUSP2, AOX1,
OSCAR, PXT1, DMTN, KRT79, RUFY4, TRIM15, ITGA9, SIRPB2, KRT3, MAB21L2, NOP56P2, DPRX, MDP1, IGF2-AS, PARD6G, MED7, OR4D6, SEMG2, PLA2G4F, KCNMB1, ARMC2, LINC00663, DCST2, FAM53A, SIGLEC17P,
OR10H2, OTOF, HTATIP2, RER1, HDAC2, XKRY, TCOF1, MROH6, C10orf95, SLC6A17, HIPK2, NFKBID, PDE6G, HNF1A-AS1, GCM1, SPMIP4, OR13J1, MINK1, TRGV5, STAM, CCDC70, ZNF721, KLHL33, RIC1, FLJ13744,
GRIN2D, KIR2DS4, OR51G2, RAP1GDS1, NCR1, PIM3, CCDC87, JADE2, USP35, P2RX3, SNX15, SLX4, PDZD7, NOS1, PTPN1, TMEM214, CRYGN, OR1J4, PCSK9, PXMP4, VAMP2, FGFR4, CSNK1D, RCC1, YY1AP1,
RPS16, OR4D10, TSPO, LPA, RPL13AP17, STARD7, SH3BP2, OR13C4, KDM8, UFM1, PRSS57, IFNAR2, MRPS7, PCDHGC4, SLC5A5, STAB1, KRTAP2-4, IFNG, PCBP1, IL27, POM121L1P, PHYHIP, NTN3, GLYATL3, GFM2,
GABRP, AGXT, ZC3H13, NFIL3, LINC01126, HS6ST3, OR9G1, OR52N4, RAB41, OPTC, ZNF385A, MAP3K12, RGL1, LOC728100, CACFD1, LTB, TMEM94, UBR4, TRAK1, CORO1B, NDOR1, PILRB, VENTXP1, NAP1L4, POU3F1,
ZNF341, SERPINB9P1, ARHGEF10, NUTM1, C6orf141, NOL6, OR1D2, A1BG, LINC00313, PWAR5, OR1D4, SP3, FCHSD1, ZNF7, LINC00654, ZNF586, DTD2, UCA1, DIAPH2, CTBP1, TNP1, COL9A2, UBIAD1, SPDEF, ABRA,
ANKRD28, ENTR1P2, SRR, IRS2, ZNF137P, ATIC, LOC284912, DORIP1, CRHR2, BIK, CSHL1, OR2J2, ZNF19, PRDM6, RNPS1P1, FOXQ1, ARTN, SUPT20HL1, SLC9A3, CCDC78, CCNC, RNASE2CP, JOSD1, ACTBL2, ARRB1,
TRABD, COL9A3, NME3, GJA3, RPLP0, NR5A2, EHMT1, EXOC2, PGLYRP1, ABITRAM, PRRX2, PAGE1, LCE1F, SAR1A, YIPF2, LBX2-AS1, CBLL2, OR5A1, KCNK15, SPATA1, LINC01249, GSX1, LOC284412, KRTAP10-9, SIRT1,
GRM2, TNFRSF10C, GPR12, TYW2, PHOSPHO1, FOXE3, LYPD3, PRR3, TMEM151A, TMEM151B, THAP11, RBMXL3, MRGPRE, IL34, MCEMP1, CD101, PPP1R3F, GATA4, VPS39, NAA10, DGAT2L6, SLC22A20P, RFPL4B, ZNF781, OR52E2,
HOXA9, FAM47A, RAPGEFL1, SESTD1, GIGYF1, LRP11, ST3GAL4, RPL9, LYG1, SHOX, INCA1, SNX18, CACTIN, PBDC1, PCDHA13, LRRC45, PLEKHG5, MSGN1, HCP5, PDE12, TRPV5, TTLL3, UTS2R, CIMIP7, PTPRCAP,
TBC1D7, ZNF526, PLA2G15, PRSS56, TLX1, PRR25, C6orf120, CYP11B1, DPYD, HOXC11, COX18, SPRR2E, FA2H, APCS, NSG1, FAM201A, BIVM, C1orf21, TMEM169, GPR142, KCNA2, OR5B21, KRTAP2-3, NIPA1, TSSK6,
LINC00622, PRB3, CNST, PPL, WDTC1, VSIG8, WFDC10B, ZNF366, ASAH1, TLR9, ELP3, NANOS2, TRIM72, PARD6B, PTF1A, RHOB, HAAO, LRIT1, OR10K2, TLX2, PRM2, ZBTB21, P2RY4, NEUROG3, TMEM72,
ARPC4, LAMP1, GJB3, C1orf94, FAM78B, ARPC1A, CHRNG, CHRM1, C2orf42, MRPS34, PNPO, HERC3, PGBD5, COG8, CIMAP1D, RNF123, APOC3, LCE1A, OCIAD2, OR5K4, RSAD1, LRIT2, KRT19, PKDREJ, USP43,
PDCL3P4, NRSN2, LOC642131, SLC25A11, QNG1, ETV7, ADAM6, CCT8L2, PLCL2, GP5, FBXO31, MEN1, KCNH4, ATP13A1, SLC52A1, CYP2J2, CENPB, ASB14, CCP110, TMEM239, CHPF2, OR6Y1, CDYL2, CASTOR1, SBF1,
APOBEC3G, OTUD1, ZNF320, MFSD2B, ACCS, SNX4, AMOT, DEFB104A, MYPOP, CFAP20DC, DLGAP2, OR4C45, OR6K3, SUN5, C19orf67, AEN, ANKRD2, WNT10A, FRMD8, CTLA4, OR51F1, FAM167A-AS1, RIN3, MLXIPL, CREB3L1,
MED27, VCAN, TAF5L, MIR137HG, PGAP2, RANBP17, SPATA2, MRGPRG-AS1, KSR1, CIAPIN1, ZNF579, LINC00334, PPP6R1, DEFB129, CRSP8P, EIF5A, DEFB103B, GBA3, VWA7, GPR15, TRMT61A, G6PC2, LOC439951, TFDP1, GJA9,
LRTM2, OR2H1, CFD, ITGA2B, LEMD3, TADA2B, OR1E1, LINC00957, MYO1H, BHLHE23, GSS, HOXD9, RXFP3, CABLES1, WT1-AS, AP4B1, VGF, LOC391322, TEX44, SHLD2, TENM4, DEFB136, ACP7, MIEF2, MIOX,
MEF2D, DYDC1, SPATA12, GPR179, ZC3H12D, C11orf71, MUC12, MIR205HG, PAK4, PADI2, TARP, ST7-OT3, ATP8B4, LINC00667, UMOD, NMRAL1, RAI1, CPB1, LOC648987, EFNB2, XRCC3, STYX, ARL2BP, GPR119, LOC731157,
PP14571, CYP2C18, ITGA11, VRK2, NOS3, GPRC5D, FGF3, OR10G2, HYAL2, RPL19, EXOC6B, MYEOV, MAMSTR, C3orf80, TBX10, ZNF628, INTS13, DHRS13, DMGDH, KRTAP19-7, CSN1S1, FARSA, SH2D1A, DPP4, DBIL5P,
APOC4, DCBLD1, KRTAP4-1, EBI3, SMIM22, ABCC11, LOC646517, VARS2, CDC50B, KRT17, SRD5A3, SLC38A2, VMP1, NELFA, TERF2, GHDC, C2CD4A, VGLL2, MLNR, ZFP69, ZBTB7C-AS2, FLJ23867, RAET1K, UGT2B17, RARG,
ENTR1, LRTOMT, TLX3, TEC, ASXL1, KRT71, EPOP, TSHB, MTCP1, CAPN13, GP9, VAMP1, ST6GAL2, FRG2, FAM138F, MAGEC1, RNF183, KRTAP10-7, PATE3, PCIF1, SLC39A5, TSPY1, SEZ6, IGKV1D-8, NHERF2,
MAP2K5, RPL32P3, OR9G9, PWWP3B, BCS1L, THEM6, DOCK3, NKX2-3, ARSI, TSGA10, EXOSC4, CORO1A, NELL2, REG1CP, RRH, OR2D3, KLK14, SNORD22, SLC6A9, SBK1, ENOX1, SERPINA10, RRP9, ZDHHC19, ZNF517,
SMIM1, GLYAT, MGC15885, LINC00315, ZNF519, KLHL30, ANGPT4, MAFA, OR14C36, FBXL19, HNRNPL, SAMHD1, ITGA10, ASB10, CLLU1, OR4A16, ZNF205, MYO19, PGBD3, LINC00900, LAMA5, CHIT1, FBXL6, EPS8L3, EBF2,
PYDC1, WDR77, KIAA1614, LINC01558, CDK9, PVRIG, MESTIT1, SREBF2, C20orf203, SCN5A, USP17L25, LOC729222, OR5H1, WNK4, DLG4, PCDHGA9, KPNA1, GABRQ, PYCR3, KRTAP23-1, NPY6RP, LBX1, FASTKD5, CPSF4L, BIN3,
LCT, PLA2G2A, OR2T34, ARHGEF2, SF3A2, TDRP, MGC34800, SLCO6A1, SLC22A31, CDKN1A, SRPRB, ALDH3B2, ZNF358, CEBPA, ZNF677, NLE1, SLITRK4, BMF, KCNE2, NEK8, HES7, RORC, TSNARE1, HCN4, ANTKMT,
R3HDML, RTN4IP1, C1orf74, CPO, CACNA1H, GABRR3, UCK2, GJB6, CARD14, SRSF1, ASCL2, MYL3, ZNF441, BICRA, LCE5A, OR6B3, BLTP2, LOC338667, LRRC74B, TNRC18, IL24, PAK5, SLC22A11, MRPL2, RASL11B,
VMO1, SMPD2, GALNT10, PCSK2, ATP4A, CHTF8, DDX18, ZFAT, SIGLEC15, CORO2A, MED24, ACTL7A, B4GALT5, SPAG11B, RAPSN, CORO7, SPATA2L, ZNF706, LRRC74BNL, CNFN, LCE1E, RND1, QSOX1, IL17REL, KLHL35,
CAMSAP3, CRTAM, RPSA, UCN3, OR4D5, SCARA5, SLC35G1, JUP, ICAM4, FIBIN, MYL2, IL1RAPL2, MYD88, EPDR1, NIPA2, PPP1R10, XKR8, KMT2D, IDO1, DNAAF8, PRR35, MAS1L, TRIM77, NBEAL2, DERL1,
VPREB1, PRDM9, CDK7, SCGB2A2, RIMS4, KDM5C, TRIM43, FOXJ3, SKIC2, SH2D2A, KRTAP15-1, RANBP6, TNFRSF10B, RAB33B, PTPN5, RNF207, CDR1, POLR3F, LCE2D, KLK11, ZFAND2B, CD99L2, PITX3, TATDN2, SOWAHA,
STAB2, HCG26, FZD7, MAPK3, CSNK1G2, SLAMF1, ALX4, SNTG2, BRD3OS, LHB, RENBP, ROBO3, C1orf216, TRIM27, OR5T3, TEX13B, PTBP2, ANKRD33, SEC14L5, NAA15, MC5R, RNF5P1, SERTAD3, CSK, TRIM42,
TBC1D28, TMPRSS7, PRG3, CCZ1B, LOC254028, CACNA1E, PAX8, LRGUK, LOC441455, TSKS, HGS, ZSCAN30, FTCD, CUL7, NUDT4
